# Central retinal vein occlusion

Organism: Homo sapiens
Source: Enrichr library DisGeNET
Set type: genes associated with a disease
Resource: https://www.disgenet.org

Genes (13):
COX8A CPAT1 F2 F5 LOXL1 LPA MTHFR NDUFAB1 SERPINE1 SERPINF1 SESN2 VEGFA VWF
